# dolichyldiphosphatase activity

Organism: Canis lupus familiaris
Source: Gene Ontology annotations
Aspect: molecular function
Evidence codes: IBA biological aspect of ancestor; IEA electronic annotation

Catalysis of the reaction: a di-trans,poly-cis-dolichyl diphosphate + H2O = a di-trans,poly-cis-dolichyl phosphate + phosphate + H+.

Genes annotated directly (1):
- DOLPP1 (dolichyldiphosphatase 1): enables, IEA; IBA

Identifier: GO:0047874
Parent terms: is a polyprenyl diphosphate phosphatase activity
